female meiosis chromosome separation
Rattus norvegicus, Gene Ontology annotations

The process in which paired chromosomes are physically detached from each other during female meiosis.

Identifier: GO:0051309
Synonyms: chromosome separation during female meiosis; female meiosis chromosome resolution
Parent terms: is a female meiosis chromosome segregation; is a meiotic chromosome separation
Aspect: biological process
Evidence codes: IEA electronic annotation; ISO sequence orthology

Genes annotated directly (2):
- Ncaph (non-SMC condensin I complex, subunit H): involved in, IEA; ISO
- Ncaph2 (non-SMC condensin II complex, subunit H2): involved in, ISO
